Organism: Bos taurus
Source: Gene Ontology annotations
Aspect: biological process
Evidence codes: IBA biological aspect of ancestor; IEA electronic annotation

Genes annotated directly (1):
- SH3BGRL (SH3 domain binding glutamate rich protein like): involved in, IBA; IEA

Further genes annotated to more specific terms (3):
METTL3, PKP1, YTHDF2

GO term: positive regulation of cytoplasmic translational initiation
Any process that activates or increases the frequency, rate or extent of cytoplasmic translational initiation.
Identifier: GO:1904690
Synonyms: up regulation of cytoplasmic translational initiation; up-regulation of cytoplasmic translational initiation; upregulation of cytoplasmic translational initiation
Parent terms: is a positive regulation of translational initiation; is a regulation of cytoplasmic translational initiation
Regulates: positively regulates cytoplasmic translational initiation
Child terms with annotated genes: positive regulation of cap-dependent translational initiation (1); positive regulation of cap-independent translational initiation (2)
